Organism: Homo sapiens
Source: ChIP-Atlas target genes
Method: ChIP-seq peaks within 1 kb of the transcription start site, averaged over public experiments; at most 1,000 genes are listed

Genes ranked by mean peak score (1000):
NME1-NME2, NME1, G6PC3, YARS1, S100PBP, DDX42, CCDC47, SNX5, MGME1, MRPL3, METTL1, EEF1AKMT3, IARS1, PINX1, SPRYD4, PMS2, AIMP2, RPSA, LARP1, SEC14L1, CCDC86, PPAN-P2RY11, PPAN, SECISBP2, RPL5,
GABPB1, PSME3, KICS2, NPM1, GDI2, PBRM1, GNL3, NRAS, SRSF6, NLE1, FASTKD4, UTP25, MRPL15, WDR43, EIF3B, PEMT, PRKAR1B, KLF16, EIF3E, NCBP2AS2, NCBP2, TMA16, NAT10, TBL1X, NUCLEOLIN,
PPRC1, SNRPE, PCBP1, ZBTB35, DUS3L, IFT38, NOP16, HIGD2A, SLC33A2, TRPC4AP, MTHFD1L, SLC3A2, EIF4A1, TMEM248, DIAPH1, NME2, RNPS1, CCT2, CAD, PSMD9, HPD, PIGW, MYO19, RANBP2, UQCC4,
AEN, RPL10A, MRPL24, RAD50, ATIC, ZNF3, KMT2D, IPO4, NOL10, NACA, TBCB, POLR2I, SGTA, GEMIN7, MTHFD2, TOP1, CCDC124, SNRPD1, FBXW8, GARS1, EXOSC5, BCKDHA, RSL1D1, DIMT1, NOL7,
HDAC2, RPLP0, NOB1, RPL23A, ASPSCR1, UBAP2, VPS52, RPS18, UBA52, ZNF460, MATR3, PPIA, QTRT1, WDR4, RIDA, POP1, DHX33, SCFD2, POLR1B, AKR1A1, RPS23, ATP6AP1L, UBFD1, EARS2, NOP14,
GRK4, UBE2V2, PABPC1, GCN1, EEF1AKMT4-ECE2, EEF1AKMT4, ALG3, MRPL42, ANAPC10, ABCE1, LTV1, LAMTOR2, UBQLN4, RRS1, RBM3, NOLC1, PNPT1, TRMT61B, SLC12A9, ITFG2, PUS1, PES1, BRWD1, RRP1B, HSF2BP,
ARSG, GPATCH4, UTP4, DERPC, CHTF8, SCAND1, LONP1, CATSPERD, ARHGDIA, ATL3, RPS19, PUM3, ZNF565, RPL32, ZNF146, PFAS, COMMD6, SUPV3L1, GAR1, PWP1, UBE2Q1, UTP11, UCHL3, VARS1, PAICS,
TWNK, MRPL43, ANGEL1, HMGB1, HSPA9, PPAT, IFRD2, SFXN4, SLC16A6, PPIL1, ING5, MRPL45, RPS3, URB2, TAF5L, MDN1, AHCY, RPL29, TAF12, PNO1, CCT5, ATPSCKMT, RPS3A, MSTO1, MRTO4,
EMC1, IPO7, MED20, BYSL, VMP1, PTRH2, RPL8, ZCCHC7, STYXL1, DDX21, PAK1IP1, C6orf52, TMEM186, PMM2, RPF2, DIDO1, L3HYPDH, JKAMP, TRUB2, COQ4, ZNF485, GID8, HEMK2, ZNF202, C1QBP,
POLE3, C9orf43, USPL1, POLR3D, TTC33, ZNF598, PRPF6, GPN3, FAM216A, GTF3C4, DDX31, TSR1, EIF3D, PRMT1, URB1, MAN1B1, DPH1, AMPD2, RBM28, GNAT2, RRP1, PLK3, SMIM12, YBX1, MCM7,
SOD2, DPH5, SRSF7, SGSM2, RPL14, HERPUD1, FAM227B, DTWD1, EBNA1BP2, CFAP57, SRM, XPOT, WTAP, RPS8, AP4M1, PPA1, MBD3, LARS1, THNSL1, CCDC88C, RPS11, MXD1, SCAP, RITA1, DDX54,
RPS2, PAAF1, COA4, FPGS, GTF3C2, YIPF3, POLR1C, THOC5, TSACC, CCT3, MRM1, GTPBP4, MSL2, RUVBL1, TRIAP1, PDCD11, ATP5MK, UBAP2L, LTAP1, SURF6, NDUFS1, EEF1B2, UBR5, NIFK, HK2,
OSGEP, APEX1, SLX1B, SLX1A, BOLA2B, BOLA2, INO80, LIG3, NOP58, TET3, HNRNPAB, PRMT3, RPS16, LDHB, REPIN1, MLLT1, RPL37A, SELENOH, NOL8, CENPP, GTF3A, MXD3, YJU2, RIOK1, CAGE1,
RPL22, PPP4R3B, B4GALT3, SPHK2, SRPRB, DUS2, DDX28, RPL18, RPL9, LIAS, DDX56, TMEM268, G3BP1, SEH1L, HSPD1, TRAP1, WDR74, HSPE1-MOB4, HSPE1, RALGDS, SF3B3, NKIRAS1, COG4, GOLIM4, RPL13,
SRD5A1, ZNG1E, ALG8, RPS24, DNPH1, RABGGTB, ZFP36L2, EIF4H, UCKL1, DHDDS, MRPL12, RPL18A, ZNF771, MRPS17, DDX1, RPL35, ARPC5L, WDR3, GDAP2, ZNF121, RPL24, CCDC107, BOLA2-SMG1P6, JOSD2, LDHA,
CYCS, USP32, GRWD1, MIEF1, POLR3E, MAT2A, DRG2, QTGAL, ODC1, CTPS1, SOX12, CELSR3, RPL21, NOP2, RPL6, TSEN2, HEATR1, CLN6, C15orf40, C8orf33, INTS1, RMI1, HNRNPK, DDX18, CNBP,
POLD2, RNF44, CTU1, ZNG1C, COPS7A, SMYD5, RPL23, NECAP2, IPO13, PET117, KAT14, XRN2, ABCF1, RPS14, RPS29, NAA25, DR1, EIF5A, RPL37, EEF1E1, PARL, PAFAH2, KAT2A, POGK, ZC3H8,
THUMPD2, TENT4A, WDR36, ZBTB49, LYAR, RPP40, MAX, DARS1, SLC19A1, TATDN1, NDUFB9, TRMT2A, RANBP1, REXO4, ENO1, DCP1A, FAM133B, CLTC, RIOX2, RNF145, BCAT1, NOC4L, DDX51, FBL, PGRMC2,
CAMLG, ZBTB37, WIZ, NCOA5, HSF1, BOP1, FUS, YWHAE, PUS7, YRDC, C1orf122, RPL15, SLC25A51, RPS15A, CD63, URI1, HNRNPUL1, EIF3M, NOC3L, CMSS1, BRIX1, RCL1, PRDX4, ADNP, MRPL48,
PLD6, ANAPC7, PPP2R3B, MTF1, RPS5, MRPL40, HIRA, HSP90AB1, FARSB, PTBP1, PUF60, TARS1, DYM, TCERG1, ATP5MC2, CTSC, TSEN15, TOMM20, SLC25A32, DCAF13, DNAJC2, MTRNR2L8, ZWILCH, RPL4, ZNG1F,
MAGOHB, C10orf95, RNMT, MIMS1, TSN, MTRNR2L2, APRT, CSE1L, MTR, NOM1, RPL22L1, WDR26, USP36, MTG1, KPNB1, UBIAD1, CNPY3, MMAA, TOMM34, SERBP1, GTF3C6, CCNL1, EIF4G1, TRMT61A, WDR12,
CARF, KNOP1, COMMD1, RPL12, LRSAM1, NHP2, POLR3H, KDM1A, BZW2, TFRC, SEC31A, EXOSC2, RPS12, RPL27, DDX19A, PA2G4, GET4, ALDH18A1, IGSF9, C19orf48P, ANKMY2, ATR, AGPAT5, PDIA5, VEGFA,
TAF9, RAD17, AK6, FABP5, HNRNPF, AKAP1, CDK4, DUSP2, SLC25A10, UBE2G2, MTF2, ZZZ3, CCT4, SLC35F2, RNF220, TMEM97, PRMT5, SLC6A9, MTLN, ZCWPW1, MEPCE, RPS6, RCOR3, POLR3B, UBE2S,
GNL2, MTPAP, ZNF239, NDUFAF5, ESF1, ZNF628, PRELID3A, PIMREG, GOLGA5, RAD23A, TXLNA, SLC44A1, NR1D1, TOMM5, MARS2, WRAP53, TP53, PNPO, EIF2B3, CLK2, NSUN4, GTF2H3, EIF2B1, SUGP2, ARMC6,
TAF4B, RRP8, ILK, KCTD5, MYBBP1A, ANAPC5, RPL36A-HNRNPH2, RPL36A, BTK, R3HDM2, DNAJC9, RPUSD4, SIRAL1, TRMT6, MCM8, EBAG9, TTC27, GCFC2, MPHOSPH10, MCEE, HNRNPA1, RAN, XPO6, LZTR1, SETD6,
RFT1, AEBP2, NUDT5, CDC123, TPRA1, SRSF1, DPAGT1, FXN, NTMT1, MRPS33, CBX5, PYCR3, ADK, COA7, TRAPPC4, RPS25, MET, ZNF263, EEF1D, SMYD2, RANGAP1, CSTF3, DRC9, MDM4, XYLB,
TRA2B, EEF2K, TSNAX, PYCR1, THAP5, DNAJB9, RPS10-NUDT3, RPS10, SLC25A40, DBF4, EIF2S1, ATP6V1D, RRP15, EIF4B, EIF3C, ANP32B, DNAJC30, BUD23, SLC7A1, PDIA4, ADSL, SFSWAP, BIRC5, PRPF3, TIMM13,
SYNCRIP, HPS5, GTF2H1, EIF3CL, SSBP1, FAM3C, UBA6, ACBD6, ITGB3BP, EFCAB7, NDUFC1, NAA15, DHX40, DYRK3, IMP4, VMA22, RPL35A, CD320, PACRGL, RPL36, GLRX5, SNRPB, DTD2, RRP9, PARP3,
HNRNPR, PRDM15, GPX1, STAMBPL1, RPL30, TRMT5, SLC38A6, PAPOLA, EEA1, POLE4, BTF3L4, CS, IMPACT, ZNF84, PGP, WDR81, NDUFA11, NABP1, FASN, WDR89, EPOP, MRPS35, VMAC, ZNF507, UCK2,
TADA1, PARP1, NCOA7, DKC1, THUMPD3, PRR3, GNL1, SCAF11, SRSF10, RPL38, NIP7, COG8, ICE2, AKAP10, MRPL4, HIRIP3, NT5DC3, TIGD5, ABCA3, CLP1, DAZAP1, E2F5, CCT7, SMARCC1, MAPKAPK5,
ZC3H6, HDHD5, STARD7, UBXN8, GEMIN8, EEF1A1, BIRC6, COX20, ADAT2, RPL17-C18orf32, RPL17, SLC9B2, TARBP2, ZNFX1, MRM3, GLOD4, RBM18, MRRF, PEX3, DPY19L4, POLR1E, PSPH, CCT6A, RTL10, GNB1L,
ADCK1, TMEM43, CHCHD4, RPLP2, RPL11, ACAD9, RHBDD1, MFF, KDM2A, ALKBH2, CENPF, TFB2M, CNST, RPL7A, MED22, SFT2D2, ZNF76, SDAD1, EPRS1, SLC16A1, SGTB, NLN, EMC2, LAP3, ASNS,
GTF2H2C_2, TIMM22, RPS15, RMP64, CCT8, YEATS2, UBE2D3, RPL19, RPS7, GTF2H2, DNA2, USO1, GTF2H2C, CYB561, NUP35, PTP4A2, PRPF19, HLTF, CAMKK2, NAMPT, RNASEH1, PUM1, SLC39A11, EIF2D, ANKRD28,
NUDCD3, ZNF142, BCS1L, TKFC, DDB1, RIF1, DHX34, ISCA1, TNFRSF21, RNF166, CTU2, PREPL, CAMKMT, GBA1, SLC29A1, ADCK5, PSMG4, HMGA1, HERC3, SLC39A14, ERLIN1, TELO2, ZNF783, LUC7L3, WNT2B,
ANKMY1, ZNHIT6, ZNF593, C1orf232, TMEM41A, WARS2, DUSP28, DCAF4, CLNS1A, PTCD1, CPSF4, STMP1, ZNF529, CPSF1, PDE4A, ATP5F1A, ZNF558, ERCC1, RPIA, TERF2IP, KARS1, EIF4EBP1, PFN2, MTHFD1, NUP153,
MRPS21, NUP62, IL4I1, ATF5, NUP205, KLHL32, NOL6, NUDCD1, BLOC1S6, CBX3, LRPPRC, SNX25, BMS1, TRIM27, NFE2L2, EIF2B5, NOL12, TMEM222, CFAP97, COIL, SETMAR, MAK16, ARMC5, ZNF497, SRSF11,
PDSS1, U2AF2, EPM2A, CCDC126, WDR77, ATP5PB, NFE2L1, CANX, EBPL, NDUFAF4, RGS16, SFPQ, HM13, PUM2, C19orf12, POLR1F, CHD1L, IMPDH2, EFTUD2, DNAAF19, EIF1, PYURF, PIGY, SPIN3, DHX37,
NDUFS7, KDM3A, SERP1, EIF2A, TRPM7, AKAP11, GUF1, BTF3, GTPBP10, PHF14, GNPNAT1, MRPL17, TMEM177, CSTF1, AURKA, PPP4R3A, RNF115, POLR3C, SH2B1, DGAT2, TRIM8, B3GAT3, MVK, DDX39B, CCDC85B,
PPP1R15B, TIMM9, KIAA0586, UBA2, ACYP1, UFSP1, CD55, PDE12, KEAP1, MEMO1, EIF2S3, FOXK1, NAPEPLD, TMEM185B, ARF6, TNPO2, SHLD2, GLUD1, MARCHF6, SLX9, UBA1, NUS1, EIF3A, PMPCA, ENTR1,
CLUH, METTL8, DCAF17, UFC1, MAP4, SUPT3H, ATAD3B, MRPL27, EME1, PSMC4, NPL, TRMO, PHB1, SEC61G, UBE2K, ZNF518A, HNRNPH3, PTDSS1, HNRNPL, ZNF639, STX18, TFAP4, MTERF3, KHK, SMC3

Factor: MYC (MYC proto-oncogene, bHLH transcription factor)
